ZNF444
Homo sapiens, miEAA, miRTarBase mature

microRNAs (46):
- hsa-miR-1207-5p
- hsa-miR-1253
- hsa-miR-185-5p
- hsa-miR-3125
- hsa-miR-3150b-3p
- hsa-miR-3173-3p
- hsa-miR-3916
- hsa-miR-4270
- hsa-miR-4271
- hsa-miR-4306
- hsa-miR-4436b-3p
- hsa-miR-4441
- hsa-miR-4533
- hsa-miR-4632-5p
- hsa-miR-4644
- hsa-miR-4722-5p
- hsa-miR-4725-3p
- hsa-miR-4747-5p
- hsa-miR-4763-3p
- hsa-miR-4768-3p
- hsa-miR-4779
- hsa-miR-4784
- hsa-miR-4802-5p
- hsa-miR-5196-5p
- hsa-miR-5197-3p
- hsa-miR-625-5p
- hsa-miR-6721-5p
- hsa-miR-6731-5p
- hsa-miR-6735-5p
- hsa-miR-6754-5p
- hsa-miR-6758-5p
- hsa-miR-6760-5p
- hsa-miR-6780b-5p
- hsa-miR-6795-5p
- hsa-miR-6856-5p
- hsa-miR-6859-5p
- hsa-miR-6879-5p
- hsa-miR-6886-5p
- hsa-miR-6887-5p
- hsa-miR-6891-5p
- hsa-miR-6894-5p
- hsa-miR-7154-3p
- hsa-miR-765
- hsa-miR-766-5p
- hsa-miR-7843-5p
- hsa-miR-8085
